Transcription factor: ASCL5 (achaete-scute family bHLH transcription factor 5)
Species: Homo sapiens
Database: ChEA3 tissue library, innate immunity
Content: genes co-expressed with the factor in samples of this tissue

Co-expressed genes (300):
DDX43P3, AC009237.16, YBX1P7, SPEM2, BNIP3P35, RP11-388K12.3, AF228730.8, NIP7P1, RARRES2P3, PLA2G2D, AKIRIN1P1, TBC1D3P7, CRPP1, COL9A2, C3orf80, CIMAP1C, XAGE1A, CTC-273B12.7, RPS20P21, RP5-1033H2.1, RP11-646J21.7, PRR32, MYLKP1, MAGEB2, NKX6-1,
INAVA, HMGA1P1, ZFP69B, SHANK1, CARS1P2, KNOP1P1, CYP19A1, OTX1, SP9, OSBPL9P5, CAP1, PPP1R2P4, SHOX2, ALX4, AGT, NECAP1P2, ZNF280A, BARX1, CITED4, MRPL57P8, XAGE1B, NBPF4, NKX2-4, SNX18P27, OR2B11,
DMRT2, KRT18P48, AF228730.5, RP3-422G23.4, GOLGA2P8, RP11-153M7.1, DMRT3, RPL39P25, RP11-893G17.4, NFYC, UCN2, PCDHGA11, ADAMTS8, FOXE1, TWIST1, DYNLT5, SNRPGP6, DCAF12L1, RFX8, FOXL2, RP11-471G13.5, ZFP69, RAB11FIP5, HMGA1, PTGS1,
RP11-435I10.5, PINLYP, PPT1, ZMPSTE24, TMTC1, PPFIBP1, SQLE, OCM2, ROBO4, YBX1P1, SPATA31F3, NTSR1, P3H1, ADCY8, RPS10-NUDT3, SMAP2, SATB2, RP11-569G9.7, AR, YBX1, RPS26P5, APOC2, NT5C1A, CTD-2620I22.2, CSPG4P13,
SPNS2, RP11-330C7.4, PZP, SLC22A31, MTSS1, RP11-447H19.2, SPATA31F2P, RP4-654H19.2, PRR16, TDO2, AC255361.1, APBB1IP, CCL21, LSM1P1, ISM1, MYEOV, BMP8B, FOXJ3, RP11-550F7.1, NOMO1, TRPM8, RP4-801G22.2, RP11-632K21.7, RP11-685B14.3, ANKRD60,
SZT2, RLF, MRPS6P4, CHMP4BP1, ULBP2, RP11-201K10.3, FOLH1B, RP3-412A9.15, GOLGA8S, NLRP3, DUSP9, RP11-726G23.10, LRRC3B, PCM1, NKX3-2, CMYA5, GLUD2, RP11-347H15.1, PKDCC, SPA17, TBX18, ABCC6, CTC-303L1.1, NIFKP9, ZNF117,
ADAMTS2, VAV3, IGKV1D-27, PCDHB6, HSPE1P12, ATP6V1B1, RP5-874C20.6, RP11-224P11.1, KLHL38, MAP3K7CL, CDK20, OXCT2P1, XRCC1, RP11-452K20.1, RIMS3, PPCS, PABPC4, TMT1B, SPATA9, PPIE, ERMAP, CPNE2, RP5-1052I5.2, MLNR, PCDHB8,
RP11-337C18.4, PEX5L, KIF17, TRBV23-1, RP11-353N4.5, CSPG4, ZNF684, PPP1R2B, IRX3, GDPD5, TTC29, PFKFB4, NBPF6, KCNQ4, TBL2, HSPB7, SYNJ2, SLC39A14, TOMM40L, HSPE1P3, SLC25A24P2, ADAMTS15, EXO5, NBPF22P, ADPRHL1,
TRPC5OS, B4GALT3, ATF6B, RGS13, MID1IP1, LANCL3, RP11-671E7.1, BHLHE22, VSIG2, ERLIN2, KDM4A, DUSP7, RP4-740C4.5, TRIT1, HEYL, KREMEN1, ITGA5, NT5E, SLAMF6P1, FBXO36P1, GAPDHP22, OXCT2, CDK6, ZNF331, RARG,
CARNS1, TRIM8, CDK19, CACNA1E, NPIPA3, OR2L9P, FAHD2P1, HECA, SRF, CTSLP8, C4B_2, DOCK6, KCNIP2, TP53TG3B, RP11-3J10.7, RPS6KA2, ZNF680P1, FOXB2, KRT18P32, CHSY1, HMGN2P6, FIBCD1, C5AR2, GIPC3, SPRY2,
FAM216B, PRAME, NOMO3, TMEM158, PGAM4P1, MED14P1, ULBP3, CTPS1, MEIOB, MARVELD1, TMSB4XP1, DENND3, RELL2, NRG1, SHISA4, GPC3, NOS2, RPL13AP5, RP11-403I13.9, GABRR2, COX6A1P2, AC073465.1, SLC20A1, MMP14, CPA1,
WIPF3, MEF2D, PDE1B, NKAIN1P1, RP11-50B3.1, FTH1P15, RP11-441M10.1, TACC2, PCDH20, GOLGA8M, RP13-52K8.1, DNM1, MED15P7, ARL14, RP11-314A20.1, RP11-275I14.2, FOXD1, CDC42SE1, ATP8B2, ACTL7B, CAPRIN2, ALKAL1, AC020915.2, DKKL1, PCYOX1L
